Organism: Homo sapiens
Source: ChEA3 tissue library, innate immunity
Content: genes co-expressed with the factor in samples of this tissue

Co-expressed genes (300):
CYFIP2, POLB, MZB1, CDCA7L, BEND6, S100PBP, GNG7, TCF4, LRRC36, ZBTB20, PDCD4, ITM2C, RIC3, OFD1, RANBP17, CCDC186, CEP44, LINC02210, CYP46A1, BCL7A, LRRD1, KCNK10, HTR1D, CUX2, C2orf81,
ARID1B, ZNF345, VIPR2, EFHC1, ENAM, CWF19L2, SMIM5, IQCF3, RGS7, CTC-559E9.6, TRAPPC2, DGCR5, CRYM, LYRM7, RP4-800G7.2, RECQL5, PKIG, GRAMD1C, ZNF483, TMIGD2, SEPTIN7P2, STRBP, C5orf63, CEP68, TCP11L2,
BEND4, SMPD3, SERPINF1, ZDHHC17, LRRC37A2, SEPTIN1, GRAMD1B, EPHB1, KIRREL3, DRC3, LILRA4, CEP57, CPSF6, RP11-1109M24.13, NIBAN3, SLC2A11, HERPUD1, FAM30B, ZNF826P, RYR3, CLIC3, NGLY1, DNAH9, RHEX, ZNF738,
CIB2, SLC12A3, PLCXD2, TAS2R30, NOTCH4, BACH2, AC008984.6, SCAMP5, CCDC171, RP11-242D8.2, DDX50P1, PLCE1, CCDC158, PLXNA4, PACSIN1, BFSP2, ELF2, ANKRD36BP2, DCK, ALG11, TRPV3, CSPG4P12, KLHL33, SIDT1, SUZ12P1,
PIM2, DLEU1, RIPOR2, DNAH7, AJAP1, DMAC2L, TMEM179, FAM110C, STAP1, LY9, N4BP2, PLD4, SIM2, AGXT, QSOX2, GRK7, SPIB, GTPBP3, FHIP1A, CCDC50, QRSL1, STN1, FBXO36, MRPS31P5, ZNF385C,
ACSL6, GPATCH11, TUT4, ARL5C, RABGAP1L, TMPRSS2, ZNF669, BNIP3P28, PCDHA9, LRRC26, ZNF500, KCTD19, GREB1, COBLL1, TMPRSS15, RP3-449O17.1, RPSAP12, ZNF419, SMIM14, FAM227A, AP000281.1, RUNX2, GNB5, TARBP1, ZNF451,
ATP8A1, TCTN1, SLC44A2, CEP126, CROCCP3, VASH2, MMRN1, ZNF37BP, RPL13AP6, CDH7, RPUSD2, CDH12, AC025335.1, EPHA2, PHC3, MKRN9P, TRAF5, RPAIN, ZNF519, LAMB4, CSTPP1, TADA1, CDKN2D, SPATA6L, ATOSA,
CDC7, BRWD1, PLAC8, KIF6, DISP2, MBD5, ANKRD7, FRG1EP, PCDHB16, CARD11, GDA, ZNF493, ZNF829, PLXDC1, IRF8, GTF2IRD2, DMC1, INPP4A, PCDHB13, GLCCI1, KCNK17, DGKD, LRAT, SLA2, MYCBPAP,
PPM1J, ZFAT, TECRL, DNAH6, HNRNPA1L2, SNX29P1, FBN3, VPS36, DNASE1, AKAP19, C1orf141, GPALPP1, ASB11, LDC1P, TBC1D32, ERN1, ZNF214, AFF3, RP11-100G15.10, KMT2E, PPP1R13L, RAD52, STAG3L5P, TTC39A, ACSBG1,
WBP2NL, PHEX, RBMY2FP, SLC38A1, PABPC4L, ZNF506, PTCRA, LCN12, SCAI, SENP7, CCL16, PPIL6, RP11-404K5.2, TLL1, C17orf75, ZNF791, PGAM2, ZNF154, CDC42SE2, POLN, RPS3AP34, RBAK, SIGLECL1, PTPRQ, RP11-12J10.3,
ZNF529, AC008686.1, SLC71A3P, KLC3, AACSP1, RPS4XP5, RTP1, CYP2B6, TPTE, DAPK2, FOXD4L4, DSG4, FAM30C, KCNK1, SLC26A7, ANKRD18CP, ZNF157, KRTAP5-11, MTMR1, SECISBP2, FAM161A, GOLGA6L7, TCP11, DDHD1, RP11-294C11.2,
IMMP2L, WHAMMP3, RP11-403I13.4, ACSM2A, NHP2P1, COL26A1, SYN3, CFAP47, PLA2G6, LETM1P2, ZNF280D, SLC9B1P4, MTND4P30, KRT8P5, BCLAF3, RPL21P134, PLEKHD1, FRG2C, SH2D3C, KCTD18, ZNF250, PARP15, THOC2, C1QTNF6, ZNF568

Transcription factor: BCL11A (BCL11 transcription factor A)
